# DTNB

Organism: Homo sapiens
Source: Harmonizome dataset Pathway Commons Protein-Protein Interactions
Set type: interacting protein
Association: protein-protein associations from low-throughput or high-throughput protein-protein interaction data
Measurement: association by data aggregation

dystrobrevin, beta. This gene encodes dystrobrevin beta, a component of the dystrophin-associated protein complex (DPC). The DPC consists of dystrophin and several integral and peripheral membrane proteins, including dystroglycans, sarcoglycans, syntrophins and dystrobrevin alpha and beta. The DPC localizes to the sarcolemma and its disruption is associated with various forms of muscular dystrophy. Dystrobrevin beta is thought to interact with syntrophin and the DP71 short form of dystrophin. Alternatively spliced transcript variants encoding different isoforms have been identified. [provided by RefSeq, Jul 2008] (NCBI Entrez Gene Database, 1838)

Genes (26):
SNTA1, UBC, MLC1, NUP62, TRAF2, SNTB1, DTNA, DMD, MAGEE1, SNTG2, PPFIBP2, PRTFDC1, CEP63, DTNBP1, HMG20A, CCDC85B, PRKACA, KIF5B, TSACC, ABCA1, UTRN, BEGAIN, KIF5A, PRKCA, SNTG1,
SNTB2

Link: http://www.ncbi.nlm.nih.gov/gene/1838
